# ZC3H18

Organism: Homo sapiens
Source: Enrichr library Enrichr Submissions TF-Gene Coocurrence
Set type: genes that most often occur with a transcription factor in gene lists submitted by users
Resource: http://amp.pharm.mssm.edu/Enrichr

Genes (299):
ATXN2, HSPA9, SRSF11, RANBP3, HCFC1, BAZ1B, SRSF6, POLR1G, PRRC2A, GAPDH, NUCLEOLIN, VIM, RBM15, HNRNPK, DHX15, SLC7A5, RANBP2, PRRC2B, CHD4, RPL13, RRP1B, CREBBP, RAVER1, MAP4, WNK1,
DDX21, BPTF, CAD, JUN, UHRF1, TJP2, MTA2, CTDSP2, TOP2A, LMNB1, EIF4G1, MAP7D1, ATXN2L, IGF2R, HNRNPUL1, ABCF1, PXDN, PUM1, PLEC, PPRC1, ANKRD11, RRBP1, GSE1, INTS1, MCM2,
NIPBL, EP300, UBR4, SMARCC1, DYNC1H1, CMIP, NUP153, ZC3H4, KMT2B, UBAP2L, ARHGDIA, CHAF1A, LRIG1, PDS5B, RRP12, DHX9, TOP1, HNRNPA1, SLTM, SCAF1, HSPB1, EIF4B, DDX3X, AHNAK, POLR1B,
SSRP1, PARP1, PTMA, SF3B3, MCM3, NOP2, BHLHE40, GIGYF2, ILF3, SMARCC2, CISD2, CHD6, NUMA1, G3BP1, HNRNPF, FOXK1, RANGAP1, NFIC, DNPEP, MRPS12, HUWE1, HSP90AB1, CHD7, ACTN4, TCF3,
RCC2, GCN1, TNRC18, HNRNPA2B1, PTBP1, NOL6, HNRNPU, CCT3, NUP98, PABPC1, PDPK1, SF3B2, NOLC1, NPM1, XRN2, RFC1, HSPA8, NCOA3, SPTBN1, GATAD2A, PIEZO1, RBM39, THRAP3, SAFB2, SNRNP70,
SON, ITM2C, NOC2L, SNRNP200, CIC, HOOK1, SAFB, ENO1, EEF2, KPNB1, SIN3A, ZBTB7A, TRAF3, CCDC86, SYNCRIP, EIF3B, LMNA, TRRAP, HNRNPM, RBM14, CHERP, MACF1, KDM1A, MATR3, TRA2B,
NUCKS1, DKC1, DIDO1, MRPS7, GPI, EWSR1, EPRS1, CPSF1, MRTFA, PCBP1, ZMYND8, DAZAP1, BRD4, RBM25, EIF4A3, SART3, EDC4, RTN4, MYBBP1A, ATP2A2, SFPQ, TMPO, RNPS1, CCNL1, SFSWAP,
EIF5B, STIP1, HHAT, NUP214, MDC1, LUC7L3, GTPBP4, NUDC, HNRNPD, BAG6, AHCTF1, SRSF3, CELSR1, NASP, CANX, SRRM2, HNRNPC, MTA1, EGR1, DHX8, MYO9B, USP10, CUX1, HNRNPAB, SF3B1,
PELP1, RBBP6, SCRIB, SPEN, PRPF3, FLNB, SART1, USP7, MYO18A, EP400, TUBB, SRRT, BCLAF1, HNRNPA3, LARP1, PHRF1, EHMT1, NOP58, LMNB2, PKM, SF3A2, TPR, AGO2, DDR2, MCM6,
HSP90AA1, HMGA1, YBX1, BRD2, RALY, PDCD11, CSNK1D, SRCAP, NOP56, PRPF8, POLR2A, PRRC2C, SEC16A, SRSF7, PNN, SRSF4, ACLY, UBTF, DHX38, FUBP1, MYC, HNRNPH1, SERBP1, FIP1L1, RBM10,
RSL1D1, MCM7, PRKCSH, SMARCA4, SYMPK, PKN1, RPTOR, MSH6, HNRNPUL2, INCENP, HDLBP, SRRM1, VARS1, FASN, ACTB, FANCA, PITRM1, KHSRP, EIF4A1, EIF3A, KHDRBS1, SRSF2, U2AF2, CHD3, FLNA,
TCOF1, ACTN1, SF1, SRSF1, TRIM28, MKI67, DNMT1, UPF1, HNRNPL, ACIN1, FUS, AURKB, CDK12, ARID1A, MARK2, SF3A1, HSPA4, MYH9, CHD1, NCOR2, HOOK2, SET, MARCKSL1, DDX54
